Organism: Homo sapiens
Source: Enrichr library Azimuth 2023
Set type: marker genes of a cell type
Resource: https://azimuth.hubmapconsortium.org/

Genes (9):
RPS27, PLD4, CLPS, SPI1, HLA-DPA1, FTH1, PFN1, HLA-DRA, FOS

Set: Fetal Development-L2-Pancreas-Myeloid Cells
